calcium-activated cation channel activity
Schizosaccharomyces pombe, Gene Ontology annotations

Enables the transmembrane transfer of an inorganic cation by a channel that opens when a calcium cation has been bound by the channel complex or one of its constituent parts.

Identifier: GO:0005227
Synonyms: calcium activated cation channel activity
Parent terms: is a monoatomic ion-gated channel activity; is a ligand-gated monoatomic cation channel activity
Aspect: molecular function
Evidence codes: IBA biological aspect of ancestor; IEA electronic annotation

Genes annotated directly (3):
- rsn1 (Ca(2+) transporter Rsn1): enables, IEA; IBA
- SPOM_SPAC24H6.13 (Ca(2+) transporter): enables, IEA; IBA
- SPOM_SPAC2G11.09 (Ca(2+) transporter): enables, IEA; IBA
